Gene list: PACLITAXEL DOCOSAHEXAENOIC ACID
Species: Homo sapiens
Database: Harmonizome dataset DGIdb Drug Targets 2026
Link: https://dgidb.org/results?searchType=drug&searchTerms=PACLITAXEL DOCOSAHEXAENOIC ACID
Set type: drug
Association: protein-drug associations by data aggregation and curation
Measurement: association by data aggregation

Genes (15):
- TUBA1C (tubulin alpha 1c)
- TUBB2B (tubulin beta 2B class IIb)
- TUBA3E (tubulin alpha 3e)
- TUBA3C (tubulin alpha 3c)
- TUBB4A (tubulin beta 4A class IVa)
- TUBA4A (tubulin alpha 4a)
- TUBB3 (tubulin beta 3 class III)
- TUBB6 (tubulin beta 6 class V)
- TUBB8 (tubulin beta 8 class VIII)
- TUBA1B (tubulin alpha 1b)
- TUBB4B (tubulin beta 4B class IVb)
- TUBA1A (tubulin alpha 1a)
- TUBB2A (tubulin beta 2A class IIa)
- TUBB1 (tubulin beta 1 class VI)
- TUBB (tubulin beta class I)
